Disease: substance dependence
Species: Rattus norvegicus
Database: Rat Genome Database disease ontology annotations
Description: A substance-related disorder that involves the continued use of alcohol or other drugs despite problems related to use of the substance.
Identifier: DOID:9973
Synonyms: substance addiction
Parent terms: is a substance-related disorder
Child terms with annotated genes: alcohol dependence (134); nicotine dependence (79); drug dependence (152)
Evidence codes: IDA direct assay; ISO sequence orthology

Genes annotated directly (2):
- Fosb (FosB proto-oncogene, AP-1 transcription factor subunit): ISO PMID:27494187
- Creb1 (cAMP responsive element binding protein 1): treatment, IDA PMID:27713001

Further genes annotated to more specific terms (244):
Abat Abcb1a Ache Acvr2a Adcy3 Adcyap1 Adh1c Adh4 Adipoq Adra1a Adra2a Ago1 Ago2 Agt Ahr Akr1c3 Akt1 Aldh2 Alk Angpt1 Ankk1 Ap2m1 Apbb1 Apc2 App
Ar Arc Arrb2 Arvcf Atp2b1 Avp Avpr1b Bax Bche Bcl2 Bdnf Bmal1 Bmal2 Bmper Bptf C3 C9 Cacna1c Calm1 Calm2 Calm3 Camk4 Cartpt Cck Ccser1
Cdk20 Ces1d Chat Chrm2 Chrm5 Chrna3 Chrna4 Chrna5 Chrna6 Chrna7 Chrnb2 Chrnb3 Chrnb4 Clock Cnr1 Cnr2 Comt Cpe Crh Crhbp Crhr1 Crp Ctnnb1 Cyp2b3 Cyp2c6
Cyp2d4 Cyp2e1 Cyp3a2 Cyp3a23-3a1 Dagla Dbi Ddc Ddr2 Dgcr8 Dhrs7 Dlg4 Drd1 Drd2 Drd3 Drd4 Egfr Egln2 Egr1 Faah Fadd Fas Fignl1 Fkbp5 Fmn1 Fos
Fyn Gabbr1 Gabbr2 Gabra2 Gabrb3 Gabrd Gabrg2 Gad1 Gad2 Gal Galr1 Gdnf Gemin4 Ggt1 Gphn Gpsm1 Gria1 Gria2 Gria3 Grin1 Grin2a Grin2b Grk2 Grk6 Grm1
Grm2 Grm2<em1> Grm5 Grm8 Gstp1 Gstt1 H19 Hcrt Hint1 Hmgb1 Homer1 Homer2 Htr1a Htr1b Htr2a Htr2c Htr3a Il1rn Il6 Kcnb2 Kcnj6 Klhl5 Lcp1 Lep Lhb
Lrrc7 Lysmd3 Manea Mapk1 Mapk3 Mapt Mc4r Mgll Mir218-2 Mmp9 Napepld Nav3 Ncam1 Ngf Ngfr Nkain2 Nos1 Nps Npsr1 Npy Npy1r Npy2r Npy5r Nr3c1 Nr3c2
Nrg1 Nrm Nrxn3 Nsf Ntrk2 Nts Ntsr1 Nucb2 Oprd1 Oprk1 Oprl1 Oprl1<m1Hubr> Oprm1 Oxtr Pde4b Pdyn Penk Per2 Pitrm1 Pknox2 Pkp2 Plekhg1 Pnoc Pomc Ppbp
Prl Prmt6 Rabep2 Rack1 Rad52 Rapgef3 Rela Retn Rgs11 Rgs4 Rgs6 Rgs7 Rptor Sigmar1 Sirt1 Sirt2 Slc1a2 Slc29a1 Slc2a1 Slc6a1 Slc6a2 Slc6a3 Slc6a4 Slc7a11 Smad3
Smarca4 Srcin1 Srd5a1 Tacr3 Tas2r118 Tbx19 Tenm3 Th Tlr2 Tlr3 Tlr4 Tnf Tph1 Tph2 Trpv1 Ttc12 Ttc9 Vegfa Vwf
